Gene list: GOBP_VOLUNTARY_MUSCULOSKELETAL_MOVEMENT
Species: Mus musculus
Database: MSigDB 2026.2.Mm, GO biological process
Description: voluntary musculoskeletal movement
Exact source: GO:0050882

Members (7):
- Vti1a (vesicle transport through interaction with t-SNAREs 1A)
- Vps35 (VPS35 retromer complex component)
- Itpr1 (inositol 1,4,5-trisphosphate receptor 1)
- Mtor (mechanistic target of rapamycin kinase)
- Spr (sepiapterin reductase)
- Map1a (microtubule-associated protein 1 A)
- Hipk2 (homeodomain interacting protein kinase 2)
